Organism: Homo sapiens
Source: Enrichr library Rare Diseases GeneRIF ARCHS4 Predictions
Set type: genes associated with a disease
Resource: https://www.ncbi.nlm.nih.gov/gene/about-generif

Genes (200):
A1CF, A2M, ABCD1, ABHD12, ACP2, ACP5, ADAP2, AGFG2, AGT, AIFM2, AMBP, AMPD3, ANG, ANXA4, ANXA5, APLP2, APOA2, APOC1, APOC4-APOC2, APOH, ARHGEF10L, ARSL, ASGR1, ASGR2, ASL,
B4GALT1, BCAP31, C1QA, C1QC, C2, C3, CAPG, CCL2, CCR5, CD14, CD163, CD40, CD59, CD63, CD68, CFB, CFI, CLDN23, CMKLR1, CREG1, CTSA, CTSB, CTSD, CTSL, CTSZ,
CXCL16, CYP27A1, DPP4, DRAM1, EMILIN2, ENG, F10, F2, FAM20C, FCGRT, FLVCR2, FMO5, FNDC3B, FNIP2, FOLR2, FPR3, FTL, FUCA1, FUCA2, GAA, GBA1, GJB1, GLMP, GM2A, GNS,
GPR137B, GPR84, GRINA, GRN, HEXA, HEXB, HGD, HM13, HMOX1, HNF4A, HNMT, HPN, HSD3B7, ICAM1, IER3, IFI30, IFNGR2, IL13RA1, IRAK2, ITIH2, ITIH3, LACTB, LAMP1, LAMP2, LGMN,
LHFPL2, LILRB4, LILRB5, MAFB, MAN1A1, MAN2B1, MAPK13, METRNL, MGAT1, MLXIPL, MMP19, MMP9, MSC, MYO1D, NAGLU, NECTIN2, NEU1, NEURL3, NFE2L2, NINJ1, NOMO2, NPC1, NPC2, NPL, NR0B2,
NR1H3, NUCB1, OSGIN1, P2RX4, P2RY6, P4HB, PGAP6, PIGT, PKD2L1, PLA2G7, PLAUR, PLD1, PLD3, PLXND1, POR, PROC, PSAP, PVR, PXDC1, RAB20, RAB7B, RNASE1, RNF128, RP11-295K3.1, RP11-407N17.3,
RRBP1, S100A11, SDC4, SELENOP, SEMA4G, SERPINA3, SERPINA5, SERPINA7, SERPIND1, SERPINF2, SIGLEC1, SIL1, SLC15A3, SLC39A14, SLC39A7, SLC7A7, SLCO2B1, SMPDL3A, SNX9, SPHK1, SPR, SPSB1, SQOR, SQSTM1, SRC,
STAB1, SURF4, SUSD6, TF, TGOLN2, TICAM1, TJP2, TMBIM1, TMBIM6, TMEM127, TMEM176A, TMEM176B, TMEM37, TMEM51, TNIP1, TNS3, TOM1, TPP1, TREM2, UAP1L1, VAC14, VSIG4, VTN, XXBAC-BPG116M5.17, ZFYVE26

Set: Mucolipidosis type 4
